# dolichyl-diphosphooligosaccharide-protein glycotransferase activity

Organism: Gallus gallus
Source: Gene Ontology annotations
Aspect: molecular function
Evidence codes: IBA biological aspect of ancestor; IEA electronic annotation

Catalysis of the reaction: dolichyl diphosphooligosaccharide + protein L-asparagine = dolichyl diphosphate + a glycoprotein with the oligosaccharide chain attached by glycosylamine linkage to protein L-asparagine.

Genes annotated directly (2):
- STT3A (STT3A, catalytic subunit of the oligosaccharyltransferase complex): enables, IEA
- STT3B (STT3B, catalytic subunit of the oligosaccharyltransferase complex): enables, IEA; IBA

Identifier: GO:0004579
Synonyms: asparagine N-glycosyltransferase activity; dolichyl-diphosphooligosaccharide-protein glycosyltransferase activity; dolichyl-diphosphooligosaccharide:protein-L-asparagine oligopolysaccharidotransferase activity; dolichyldiphosphooligosaccharide-protein glycosyltransferase activity; dolichyldiphosphooligosaccharide-protein oligosaccharyltransferase activity; dolichyldiphosphoryloligosaccharide-protein oligosaccharyltransferase activity
Parent terms: is a oligosaccharyl transferase activity
